embryonic digestive tract development
Xenopus laevis, Gene Ontology annotations

The process whose specific outcome is the progression of the gut over time, from its formation to the mature structure during embryonic development. The gut is the region of the digestive tract extending from the beginning of the intestines to the anus.

Identifier: GO:0048566
Parent terms: is a digestive tract development; is a embryonic organ development
Child terms with annotated genes: embryonic digestive tract morphogenesis (7)
Aspect: biological process
Evidence codes: IMP mutant phenotype; ISA sequence alignment; ISS sequence or structural similarity

Genes annotated directly (4):
- fgf9.S (fibroblast growth factor 9 S homeolog): acts upstream of or within, ISA PMID:16219985
- foxf1.L (forkhead box F1 L homeolog): acts upstream of or within, ISS
- foxf1.S (forkhead box F1 S homeolog): acts upstream of or within, IMP PMID:15229177
- wnt6.S (Wnt family member 6 S homeolog): acts upstream of or within, IMP PMID:18804460

Further genes annotated to more specific terms (7):
- ern1.L (endoplasmic reticulum to nucleus signaling 1 L homeolog)
- id2.L (inhibitor of DNA binding 2 L homeolog)
- id2.S (inhibitor of DNA binding 2 S homeolog)
- nav2.L (neuron navigator 2 L homeolog)
- rbpms2.S (RNA binding protein with multiple splicing 2 S homeolog)
- sfrp5.L (secreted frizzled-related protein 5 L homeolog)
- tcf21.L (transcription factor 21 L homeolog)
